autosomal dominant nonsyndromic deafness 90
Homo sapiens, Rat Genome Database disease ontology annotations

An autosomal dominant nonsyndromic deafness that has material basis in heterozygous mutation in the MYO3A gene on chromosome 10p12.

Identifier: DOID:0070607
Synonyms: Deafness, autosomal dominant 90; DFNA90; HEARING LOSS, AUTOSOMAL DOMINANT 90
Parent terms: is a autosomal dominant nonsyndromic deafness
Evidence codes: IAGP association of genotype and phenotype

Genes annotated directly (1):
- MYO3A (myosin IIIA): IAGP from ClinVar; IAGP from OMIM; IAGP from ClinVar PMID:25741868
